Set: MP_ABNORMAL_SPHINGOSINE_LEVEL
Species: Mus musculus
Database: MSigDB 2026.2.Mm, Mammalian Phenotype Ontology
Description: any anomaly in the concentrations of sphingosine, an 18-carbon amino alcohol with an unsaturated hydrocarbon chain, which forms a primary part of sphingolipids, a class of cell membrane lipids that include sphingomyelin, an important phospholipid
Exact source: MP:0020115

Members (7):
Ormdl3, Mfsd2b, Spns2, Nipal4, Asah1, Acer1, Acer3
